Set: Body dysmorphic disorder
Species: Homo sapiens
Database: Enrichr library Jensen DISEASES
Set type: genes associated with a disease
Resource: http://diseases.jensenlab.org/

Genes (9):
ATP5PD GLYATL1 GPC1 GPC6 KCNJ16 PTER SLITRK1 SUMO3 VPS13B
